GO term: neuron differentiation
Species: Canis lupus familiaris
Database: Gene Ontology annotations
Description: The process in which a relatively unspecialized cell acquires specialized features of a neuron.
Identifier: GO:0030182
Parent terms: is a cell differentiation; part of generation of neurons
Child terms with annotated genes: noradrenergic neuron differentiation (5); central nervous system neuron differentiation (56); hair cell differentiation (18); mechanoreceptor differentiation (21); photoreceptor cell differentiation (23); neuron fate commitment (15); neuron development (435); peripheral nervous system neuron differentiation (2); neuroendocrine cell differentiation (3); dopaminergic neuron differentiation (13); GABAergic neuron differentiation (6); glutamatergic neuron differentiation (5)
Aspect: biological process
Further genes annotated only to more specific terms: 460
Evidence codes: IBA biological aspect of ancestor; IEA electronic annotation; ISS sequence or structural similarity

Genes annotated directly (2):
- FUT9 (fucosyltransferase 9): involved in, ISS; IEA
- ERBB2 (erb-b2 receptor tyrosine kinase 2): involved in, IEA; IBA

Genes annotated directly: involved in, IEA (36):
RUNX3 IRX2 ARX LHX6 VAX2 NOVA2 LMX1B WNT3 NIF3L1 DLL4 RNF112 PRDM12 IRX5 DPYSL5 LHX9 A0A8I3MU88 HIPK2 ATP2B2 GDNF IRX1 CEND1 CTNNB1 OPHN1 WNT10B LDB1
SMARCA1 USH2A WNT4 OLIG2 RUNX2 ADNP WNT9B LRRK2 NOTO WNT7B SHH

Genes annotated directly: involved in, IBA; IEA (50):
- ACSL3 (acyl-CoA synthetase long chain family member 3)
- ACSL4 (acyl-CoA synthetase long chain family member 4)
- ANOS1 (anosmin 1)
- ASCL1 (achaete-scute family bHLH transcription factor 1)
- ASCL2 (achaete-scute family bHLH transcription factor 2)
- CASP3 (caspase 3)
- EMX1 (empty spiracles homeobox 1)
- EMX2 (empty spiracles homeobox 2)
- EN1 (engrailed homeobox 1)
- EN2 (engrailed homeobox 2)
- INSM2 (INSM transcriptional repressor 2)
- IRX3 (iroquois homeobox 3)
- IRX4 (iroquois homeobox 4)
- IRX6 (iroquois homeobox 6)
- LHX1 (LIM homeobox 1)
- LHX2 (LIM homeobox 2)
- LHX3 (LIM homeobox 3)
- LHX4 (LIM homeobox 4)
- LHX5 (LIM homeobox 5)
- LHX8 (LIM homeobox 8)
- LMX1A (LIM homeobox transcription factor 1 alpha)
- LOC119869267 (long-chain-fatty-acid--CoA ligase 3-like)
- OTP (orthopedia homeobox)
- RTN1 (reticulon 1)
- RTN2 (reticulon 2)
- RTN3 (reticulon 3)
- RTN4 (reticulon 4)
- RUNX1 (RUNX family transcription factor 1)
- SOX11 (SRY-box transcription factor 11)
- SOX12 (SRY-box transcription factor 12)
- SOX14 (SRY-box transcription factor 14)
- SOX15 (SRY-box transcription factor 15)
- SOX21 (SRY-box transcription factor 21)
- SOX3 (SRY-box transcription factor 3)
- SOX4 (SRY-box transcription factor 4)
- VAX1 (ventral anterior homeobox 1)
- WNT1 (Wnt family member 1)
- WNT10A (Wnt family member 10A)
- WNT11 (Wnt family member 11)
- WNT16 (Wnt family member 16)
- WNT2 (Wnt family member 2)
- WNT2B (Wnt family member 2B)
- WNT3A (Wnt family member 3A)
- WNT5A (Wnt family member 5A)
- WNT5B (Wnt family member 5B)
- WNT6 (Wnt family member 6)
- WNT7A (Wnt family member 7A)
- WNT8A (Wnt family member 8A)
- WNT8B (Wnt family member 8B)
- WNT9A (Wnt family member 9A)

Genes annotated directly: involved in, IBA (16):
ID2, ID4, NR2E3, PPP1CC, ID1, HES5, LOC610636, TUBA4A, ID3, EGFR, TUBA1B, HDAC6, ERBB4, NNAT, ERBB3, MET
